Organism: Gallus gallus
Source: miEAA, miRBase Seed family mature

microRNAs (1):
- gga-miR-1575

microRNA set: UGGCAGC
